# larval dorsal VUM motor neuron of abdominal 4 neuromere

Organism: Drosophila melanogaster
Source: FlyBase phenotype annotations (phenotypic class, or the anatomical structure affected)

Larval dorsal VUM motor neuron with its soma in the abdominal 4 neuromere. It forms type II synapses to a muscle cell of abdominal 4 lateral longitudinal muscle 1 and a muscle cell of abdominal 4 dorsal oblique muscle 3 and a muscle cell of abdominal 4 dorsal acute muscle 1 and a muscle cell of abdominal 4 dorsal oblique muscle 5 and a muscle cell of abdominal 4 dorsal transverse muscle 1 and a muscle cell of abdominal 4 dorsal oblique muscle 2 and a muscle cell of abdominal 4 dorsal acute muscle 2 and a muscle cell of abdominal 4 dorsal oblique muscle 4 and a muscle cell of abdominal 4 dorsal acute muscle 3 and a muscle cell of abdominal 4 dorsal oblique muscle 1.

Genes whose perturbation gives this phenotype (3):
- oc (ocelliless): oc<9> PMID:1997208
- sim (single-minded): sim<2> PMID:1997208
- sli (slit): sli<2> PMID:1997208

Identifier: FBbt:00002243
Synonyms: A4 A1-7 MNISN-II; A4 dorsal VUM MN; abdominal 4 A1-7 MNISN-II; abdominal 4 dorsal VUM MN; abdominal 4 dorsal VUM motor neuron; abdominal 4 VUM1 neuron
Parent terms: is a larval abdominal 4 neuron; is a larval A1-7-innervating dorsal VUM motor neuron
